DELUCEMINE
Homo sapiens, Probes & Drugs

Targets (7):
- GRIN1 (glutamate ionotropic receptor NMDA type subunit 1): antagonist; drug target
- GRIN2A (glutamate ionotropic receptor NMDA type subunit 2A): antagonist; drug target
- GRIN2B (glutamate ionotropic receptor NMDA type subunit 2B): antagonist; drug target
- GRIN2C (glutamate ionotropic receptor NMDA type subunit 2C): antagonist; drug target
- GRIN2D (glutamate ionotropic receptor NMDA type subunit 2D): antagonist; drug target
- GRIN3A (glutamate ionotropic receptor NMDA type subunit 3A): antagonist; drug target
- GRIN3B (glutamate ionotropic receptor NMDA type subunit 3B): antagonist; drug target
